Organism: Homo sapiens
Source: miEAA, NPInter mature

microRNAs (108):
- hsa-miR-101-3p
- hsa-miR-105-3p
- hsa-miR-106a-3p
- hsa-miR-10a-3p
- hsa-miR-10b-3p
- hsa-miR-1183
- hsa-miR-1197
- hsa-miR-1224-3p
- hsa-miR-1260a
- hsa-miR-1267
- hsa-miR-1283
- hsa-miR-1284
- hsa-miR-129-2-3p
- hsa-miR-129-5p
- hsa-miR-1298-5p
- hsa-miR-1305
- hsa-miR-130a-3p
- hsa-miR-1324
- hsa-miR-134-5p
- hsa-miR-137-3p
- hsa-miR-145-3p
- hsa-miR-146a-3p
- hsa-miR-148b-3p
- hsa-miR-150-3p
- hsa-miR-15a-3p
- hsa-miR-181a-3p
- hsa-miR-181b-5p
- hsa-miR-181c-3p
- hsa-miR-181d-5p
- hsa-miR-186-3p
- hsa-miR-1913
- hsa-miR-196b-3p
- hsa-miR-203a-3p
- hsa-miR-205-5p
- hsa-miR-21-3p
- hsa-miR-217-5p
- hsa-miR-223-3p
- hsa-miR-2276-3p
- hsa-miR-2277-3p
- hsa-miR-23a-3p
- hsa-miR-23b-3p
- hsa-miR-23c
- hsa-miR-27b-3p
- hsa-miR-28-3p
- hsa-miR-300
- hsa-miR-301a-3p
- hsa-miR-301b-3p
- hsa-miR-3065-3p
- hsa-miR-30a-3p
- hsa-miR-30d-3p
- hsa-miR-30e-3p
- hsa-miR-3118
- hsa-miR-3120-3p
- hsa-miR-3125
- hsa-miR-3157-5p
- hsa-miR-323a-3p
- hsa-miR-323b-3p
- hsa-miR-324-3p
- hsa-miR-331-3p
- hsa-miR-338-3p
- hsa-miR-365a-3p
- hsa-miR-367-3p
- hsa-miR-369-3p
- hsa-miR-376c-3p
- hsa-miR-377-3p
- hsa-miR-381-3p
- hsa-miR-4262
- hsa-miR-4264
- hsa-miR-4277
- hsa-miR-4295
- hsa-miR-4328
- hsa-miR-454-3p
- hsa-miR-486-3p
- hsa-miR-489-3p
- hsa-miR-495-3p
- hsa-miR-497-3p
- hsa-miR-499a-3p
- hsa-miR-504-5p
- hsa-miR-509-3-5p
- hsa-miR-509-3p
- hsa-miR-517-5p
- hsa-miR-520a-3p
- hsa-miR-525-3p
- hsa-miR-545-3p
- hsa-miR-548a-3p
- hsa-miR-548c-3p
- hsa-miR-548e-3p
- hsa-miR-548f-3p
- hsa-miR-548g-3p
- hsa-miR-548q
- hsa-miR-548t-5p
- hsa-miR-548x-3p
- hsa-miR-550a-5p
- hsa-miR-552-3p
- hsa-miR-5688
- hsa-miR-575
- hsa-miR-590-3p
- hsa-miR-607
- hsa-miR-618
- hsa-miR-624-3p
- hsa-miR-633
- hsa-miR-653-5p
- hsa-miR-655-3p
- hsa-miR-664a-3p
- hsa-miR-877-3p
- hsa-miR-885-3p
- hsa-miR-943
- hsa-miR-96-3p

microRNA set: FUBP3
